Organism: Homo sapiens
Source: Rat Genome Database disease ontology annotations
Evidence codes: IAGP association of genotype and phenotype

Genes annotated directly (1):
- FAM20A (FAM20A golgi associated secretory pathway pseudokinase): IAGP from ClinVar; IAGP from OMIM; IAGP from ClinVar PMID:21549343; 2 more

Disease: amelogenesis imperfecta type 1G
An amelogenesis imperfecta that has material basis in homozygous or compound heterozygous mutation in the FAM20A gene on chromosome 17q24.
Identifier: DOID:0110066
Synonyms: absent enamel, nephrocalcinosis and apparently normal calcium metabolism; AI1G; AIGFS; amelogenesis imperfecta and gingival fibromatosis syndrome; amelogenesis imperfecta, hypoplastic, with nephrocalcinosis; amelogenesis imperfecta-nephrocalcinosis
Parent terms: is a autosomal recessive disease; is a nephrocalcinosis; is a amelogenesis imperfecta
